establishment of protein localization
Macaca mulatta, Gene Ontology annotations

The directed movement of a protein to a specific location.

Identifier: GO:0045184
Synonyms: establishment of protein localisation; protein positioning; protein recruitment
Parent terms: is a establishment of localization
Child terms with annotated genes: protein targeting (121); protein transport (576); establishment of protein localization to extracellular region (59); establishment of protein localization to juxtaparanode region of axon (1); establishment of protein localization to organelle (230); establishment of protein localization to membrane (160)
Aspect: biological process
Further genes annotated only to more specific terms: 697
Evidence codes: IBA biological aspect of ancestor; IEA electronic annotation

Genes annotated directly (2):
- WDPCP (WD repeat containing planar cell polarity effector): involved in, IBA
- CEP55 (centrosomal protein 55): involved in, IBA; IEA

Genes annotated directly: involved in, IEA (22):
- MCC (MCC regulator of WNT signaling pathway)
- AKAP3 (A-kinase anchoring protein 3)
- FRMPD1 (FERM and PDZ domain containing 1)
- NLGN1 (neuroligin 1)
- DLG4 (discs large MAGUK scaffold protein 4)
- KIF13A (kinesin family member 13A)
- ANK3 (ankyrin 3)
- PHLDB2 (pleckstrin homology like domain family B member 2)
- RCC2 (regulator of chromosome condensation 2)
- FLNA (filamin A)
- PRICKLE1 (prickle planar cell polarity protein 1)
- AP4E1 (adaptor related protein complex 4 subunit epsilon 1)
- PLEKHA1 (pleckstrin homology domain containing A1)
- HINFP (histone H4 transcription factor)
- MDM2 (MDM2 proto-oncogene)
- IFT122 (intraflagellar transport 122)
- CHMP2A (charged multivesicular body protein 2A)
- KIF13B (kinesin family member 13B)
- IST1 (IST1 factor associated with ESCRT-III)
- PML (PML nuclear body scaffold)
- RDX (radixin)
- CORO1C (coronin 1C)
